# Catecholaminergic Polymorphic Ventricular Tachycardia

Organism: Homo sapiens
Source: PanelApp Australia gene panels (green: diagnostic grade; amber: borderline; red: low evidence)

This panel was developed by and is maintained by VCGS.

Genes on the panel (10):
- ANK2 (ankyrin 2): red, (monoallelic; Catecholaminergic polymorphic ventricular tachycardia, MONDO:0017990)
- CALM1 (calmodulin 1): green, (monoallelic; Long QT syndrome 14	616247; Ventricular tachycardia, catecholaminergic polymorphic, 4	614916) PMID:31170290
- CALM2 (calmodulin 2): green, (monoallelic; Long QT syndrome 15	616249; sudden unexplained death) PMID:31170290
- CALM3 (calmodulin 3): amber, (monoallelic; Ventricular tachycardia, catecholaminergic polymorphic 6, MIM#	618782) PMID:27516456 PMID:31170290
- CASQ2 (calsequestrin 2): green, (both monoallelic and biallelic; Ventricular tachycardia, catecholaminergic polymorphic, 2, MIM#	611938) PMID:16908766 PMID:11704930
- KCNJ2 (potassium inwardly rectifying channel subfamily J member 2): red, (monoallelic; catecholaminergic polymorphic ventricular tachycardia MONDO:0017990)
- PKP2 (plakophilin 2): red, (monoallelic; Catecholaminergic polymorphic ventricular tachycardia, MONDO:0017990)
- RYR2 (ryanodine receptor 2): green, (monoallelic; Ventricular tachycardia, catecholaminergic polymorphic, 1 604772)
- TECRL (trans-2,3-enoyl-CoA reductase like): green, (biallelic; Ventricular tachycardia, catecholaminergic polymorphic, 3, MIM#	614021) PMID:17666061 PMID:27861123
- TRDN (triadin): green, (biallelic; Triadin knockout syndrome; CPVT) PMID:30649896 PMID:25922419

Parent terms: is a Cardiovascular disorders
